GO term: positive regulation of cell size
Species: Homo sapiens
Database: Gene Ontology annotations
Description: Any process that increases cell size.
Identifier: GO:0045793
Synonyms: up regulation of cell size; up-regulation of cell size; upregulation of cell size
Parent terms: is a regulation of cell size
Aspect: biological process
Evidence codes: IBA biological aspect of ancestor; IDA direct assay; IEA electronic annotation; TAS traceable author statement

Genes annotated directly (3):
- AMOT (angiomotin): involved in, TAS PMID:16043488
- EDN1 (endothelin 1): involved in, IDA PMID:12847114
- PRR16 (proline rich 16): involved in, IDA PMID:24656129; IBA; IEA

Genes annotated directly: involved in, IEA (4):
- MAP3K7 (mitogen-activated protein kinase kinase kinase 7)
- HSP90AA1 (heat shock protein 90 alpha family class A member 1)
- SLC26A5 (solute carrier family 26 member 5)
- PRKD1 (protein kinase D1)
